Compounds and their targets, Probes & Drugs
Organism: Homo sapiens

PD190483: SCN9A (biochemical pActivity 8.52; cellular pActivity 8.52)
PD190732: SCN9A (biochemical pActivity 8.55)
PD191998: SCN9A (biochemical pActivity 8.55; cellular pActivity 8.55)
PD190865: SCN9A (biochemical pActivity 8.57)
PD190866: SCN9A (biochemical pActivity 8.57)
PD190474: SCN9A (biochemical pActivity 8.59; cellular pActivity 8.59)
PD191713: SCN9A (biochemical pActivity 8.59; cellular pActivity 8.59)
PD190630: SCN9A (biochemical pActivity 8.6)
PD191259: SCN9A (biochemical pActivity 8.6)
PD191260: SCN9A (biochemical pActivity 8.6)
PD191009: SCN9A (biochemical pActivity 8.62)
PD191134: SCN9A (biochemical pActivity 8.62)
PD191367: SCN9A (biochemical pActivity 8.62)
PD190863: SCN9A (biochemical pActivity 8.64)
PD191133: SCN9A (biochemical pActivity 8.64)
PD192002: SCN9A (biochemical pActivity 8.64; cellular pActivity 8.64)
GDC0310: SCN9A (biochemical pActivity 8.66; cellular pActivity 8.66); SCN5A (biochemical pActivity 8.38)
PD189894: SCN9A (biochemical pActivity 8.68)
PD189903: SCN9A (biochemical pActivity 8.68)
PD190628: SCN9A (biochemical pActivity 8.68)
PD190629: SCN9A (biochemical pActivity 8.68)
PD190730: SCN9A (biochemical pActivity 8.68)
PD191132: SCN9A (biochemical pActivity 8.68)
PD191366: SCN9A (biochemical pActivity 8.74)
PD190729: SCN9A (biochemical pActivity 8.77)
PD191131: SCN9A (biochemical pActivity 8.77)
PD190305: SCN9A (biochemical pActivity 8.77; cellular pActivity 8.77)
PD190490: SCN9A (biochemical pActivity 8.77; cellular pActivity 8.77)
PD190493: SCN9A (biochemical pActivity 8.77; cellular pActivity 8.77)
PD191798: SCN9A (biochemical pActivity 8.7; cellular pActivity 8.7)
PD191800: SCN9A (biochemical pActivity 8.7; cellular pActivity 8.7)
PD189918: SCN9A (biochemical pActivity 8.8)
PD191008: SCN9A (biochemical pActivity 8.82)
PD191806: SCN9A (biochemical pActivity 8.82; cellular pActivity 8.82)
PD190735: SCN9A (biochemical pActivity 8.85)
PD191010: SCN9A (biochemical pActivity 8.85)
PD191371: SCN9A (biochemical pActivity 8.85)
PD189907: SCN9A (biochemical pActivity 8.89)
PD192004: SCN9A (biochemical pActivity 8.89; cellular pActivity 8.89)
PD192009: SCN9A (biochemical pActivity 8.89; cellular pActivity 8.89)
